# response to lipopolysaccharide

Organism: Homo sapiens
Source: Gene Ontology annotations
Aspect: biological process
Evidence codes: IBA biological aspect of ancestor; IC inferred by curator; IDA direct assay; IEA electronic annotation; IEP expression pattern; IMP mutant phenotype; ISS sequence or structural similarity; TAS traceable author statement

Any process that results in a change in state or activity of an organism (in terms of movement, secretion, enzyme production, gene expression, etc.) as a result of a lipopolysaccharide stimulus; lipopolysaccharide is a major component of the cell wall of gram-negative bacteria.

Genes annotated directly (38):
- LY96 (lymphocyte antigen 96): acts upstream of or within, IDA PMID:12594207 | involved in, IDA PMID:14607928
- SELE (selectin E): involved in, TAS PMID:18029551
- TLR4 (toll like receptor 4): acts upstream of or within, IDA PMID:12594207 | involved in, IDA PMID:14607928; IC PMID:16514062
- SNCA (synuclein alpha): involved in, IDA PMID:12406186
- TNFRSF11A (TNF receptor superfamily member 11a): involved in, IEA; ISS PMID:19940926
- TRIM6 (tripartite motif containing 6): involved in, IMP (occurs in dendritic cell, human) PMID:24882218
- IRAK3 (interleukin 1 receptor associated kinase 3): involved in, IEA; ISS PMID:12150927
- GCH1 (GTP cyclohydrolase 1): involved in, IDA PMID:7678411; IDA PMID:9445252
- OTUD5 (OTU deubiquitinase 5): involved in, IDA PMID:22245969
- PALM3 (paralemmin 3): involved in, IDA PMID:21187075; IBA
- IRAK1 (interleukin 1 receptor associated kinase 1): involved in, IMP PMID:10383454
- NOS1 (nitric oxide synthase 1): involved in, IBA
- IL12A (interleukin 12A): involved in, IDA PMID:7605994; IDA PMID:8557999
- FBXO3 (F-box protein 3): involved in, IDA PMID:26037928
- LBP (lipopolysaccharide binding protein): involved in, IDA PMID:11739189; IDA PMID:8409400; IEA
- IL1B (interleukin 1 beta): involved in, IDA (occurs in dendritic cell; part of response to lipopolysaccharide) PMID:19193853
- SELP (selectin P): involved in, IC PMID:16514062
- S100A14 (S100 calcium binding protein A14): involved in, IEP PMID:17625598; IBA
- ADAM17 (ADAM metallopeptidase domain 17): involved in, IDA PMID:18383040
- ERBIN (erbb2 interacting protein): involved in, IMP (occurs in monocyte; causally upstream of positive regulation of gene expression) PMID:16203728
- PTPN22 (protein tyrosine phosphatase non-receptor type 22): involved in, IMP PMID:23871208
- SRR (serine racemase): involved in, IEP PMID:15681805
- NOS3 (nitric oxide synthase 3): involved in, IBA
- MIR142 (microRNA 142): involved in, ISS (occurs in cerebellum; happens during neuroinflammatory response; occurs in glial cell) PMID:28100738
- TRIB1 (tribbles pseudokinase 1): involved in, IMP PMID:17452330; IEA; ISS PMID:17724128
- TAB2 (TGF-beta activated kinase 1 (MAP3K7) binding protein 2): involved in, IDA (occurs in dendritic cell; part of response to lipopolysaccharide) PMID:19193853
- LGALS9 (galectin 9): involved in, IMP (occurs in decidual natural killer cell, human; causally upstream of negative regulation of tumor necrosis factor production; causally upstream of negative regulation of gene expression; causally upstream of positive regulation of interleukin-4 production) PMID:25578313
- NOS2 (nitric oxide synthase 2): involved in, IBA; IEA
- S100A8 (S100 calcium binding protein A8): involved in, IBA; IEA
- IL23R (interleukin 23 receptor): involved in, IDA PMID:12023369
- TIRAP (TIR domain containing adaptor protein): involved in, IDA PMID:11544529
- S100A7 (S100 calcium binding protein A7): involved in, IEP PMID:17625598
- PELI1 (pellino E3 ubiquitin protein ligase 1): involved in, IDA (occurs in dendritic cell; part of response to lipopolysaccharide) PMID:19193853
- FOXP1 (forkhead box P1): involved in, IDA PMID:18799727
- CD6 (CD6 molecule): involved in, IDA PMID:17601777
- SMAD6 (SMAD family member 6): involved in, IDA (occurs in dendritic cell; part of response to lipopolysaccharide) PMID:19193853
- CPS1 (carbamoyl-phosphate synthase 1): involved in, IDA PMID:15897806; IEA
- CYP27B1 (cytochrome P450 family 27 subfamily B member 1): involved in, IDA PMID:12855575

Genes annotated directly: involved in, IEA (59):
CASP9, BTK, CASP3, EDN1, FGF10, E2F1, XIAP, JUND, SCGB1A1, FASLG, CEBPB, MPO, GNRH1, BCL10, MGST2, FOXP3, NFKBIZ, CLDN1, LOXL1, REN, KMO, PENK, SOD2, FOS, CASP1,
ATP4B, CCR7, TAC1, EDNRB, FMO1, ASS1, ABCC8, CSF2RB, NFKB2, AKAP12, SLC22A4, IL10RA, CNR2, IL10, PCK2, CASP8, TNF, FGFR2, LTA, ALAD, EPO, HPGD, IL18BP, DIO2, VCAM1,
IL13, CXCL10, CYP1A1, NQO1, RAC1, LCN2, BDKRB1, ALPL, NOTCH1

Genes annotated directly: involved in, ISS (5):
- F2R (coagulation factor II thrombin receptor)
- IFNAR1 (interferon alpha and beta receptor subunit 1)
- LIAS (lipoic acid synthetase)
- PRDX3 (peroxiredoxin 3)
- SLC11A1 (solute carrier family 11 member 1)

Genes annotated directly: involved in, ISS; IEA (9):
- NOCT (nocturnin)
- RPS6KA3 (ribosomal protein S6 kinase A3)
- HMGB2 (high mobility group box 2)
- HNRNPA0 (heterogeneous nuclear ribonucleoprotein A0)
- MAPKAPK2 (MAPK activated protein kinase 2)
- SLPI (secretory leukocyte peptidase inhibitor)
- MAPKAPK3 (MAPK activated protein kinase 3)
- FER (FER tyrosine kinase)
- CITED1 (Cbp/p300 interacting transactivator with ED-rich tail 1)

Shown not to apply (1):
- GCH1 : involved in, IEP PMID:15604419

Complexes and other annotated entities (2):
- hsa-miR-155-5p: involved in, IDA (occurs in dendritic cell) PMID:19193853
- LY96-TLR4 toll-like receptor complex: involved in, IDA PMID:14607928

Further genes annotated to more specific terms (165):
TRAF6 CAMP TBXA2R NR1H4 CD14 ABCA1 MIR21 XBP1 MIR766 IL36A CCL27 AXL PPM1E CDC73 PPBP TLR1 PPARD CARD17P JAK2 MIR433 PRPF8 LILRB1 GSK3B MMP3 IL37
CCL28 WNT5A HSP90AA1 MIR20A CDK19 SBNO2 IRAK4 MAP2K3 EPHB2 EFNB2 PDE4B LYN PRKCE CXCL8 CD200 CCR5 CXCL5 PLCG2 STAP1 MIR342 CXCL9 IL36B CD68 ARID5A CTSG
TNFSF4 IL24 MMP9 IL18R1 LILRB2 MIR140 MIR224 CSF2 SCARB1 VIM HMGCS2 TSPO GHSR NOD2 NLRP3 GFI1 IL36RN TLR9 MIR223 MIR128-1 HADHB CASP7 TNIP1 CHMP5 GIT1
NUGGC IL6 NLRP7 MIR146A B2M ZC3H12A ADAM9 PTAFR HAVCR2 MALT1 PLAA IL18RAP PAF1 IL18 OPRK1 RHOA ACOD1 CACTIN DAB2IP MEF2C HCK ANKRD1 PDCD4 RARA SELENOS
UPF1 TNFRSF1B CEBPE PLSCR4 GBP2 IRGM IL38 RELA PF4V1 CSF3 HDAC5 AKAP8 CXCL6 PYCARD NFKBIB IL1A TNFRSF1A SPI1 GSTP1 TLR6 ADAMTS13 MYD88 NFKBIL1 CX3CR1 SLC7A5
CAPN2 CTR9 IL36G FCAR PLSCR3 GATA1 TREM2 CXCL13 CD180 MMP8 GSK3A TLR2 TNIP3 TNFAIP3 TICAM1 NR1D1 NFKB1 BPI CARD16 HMGB1 TICAM2 PF4 TNIP2 MIR17 PABPN1
GBP3 IRAK2 LDOC1 MAPK8 SHPK MIR187 MAPK14 MTDH CCL2 TRIM41 SERPINE1 GBP5 ZFP36 NR4A1 NR1H3

Identifier: GO:0032496
Synonyms: response to LPS
Parent terms: is a response to molecule of bacterial origin; is a response to lipid; is a response to oxygen-containing compound
Child terms with annotated genes: detection of lipopolysaccharide (5); cellular response to lipopolysaccharide (183)
